aminoglycoside-induced deafness
Xenopus laevis, Alliance of Genome Resources disease annotations

A drug-induced hearing loss characterized by hearing loss induced by therapeutic doses of aminoglycoside antibiotics that has material basis in mutation in the mitochondrial genes MTRNR1 or MTCO1 in combination with homozygous mutation in TRMU on chromosome 22q13.31.

Identifier: DOID:0111734
Synonyms: streptomycin-induced deafness; streptomycin ototoxicity
Parent terms: is a drug-induced hearing loss; is a sensorineural hearing loss
Evidence codes: IEA electronic annotation

Associated genes (1):
- trmu.L (tRNA mitochondrial 2-thiouridylase L homeolog): implicated via orthology, IEA based on TRMU (Hsa)
